Compound: RO4600703-000
Species: Homo sapiens
Database: Probes & Drugs

Targets (20):
- CDK7 (cyclin dependent kinase 7): inhibitor; biochemical pActivity 6.09
- ACOX1 (acyl-CoA oxidase 1): inhibitor; biochemical pActivity 5.99
- CDK9 (cyclin dependent kinase 9): inhibitor; biochemical pActivity 6.46
- CCND1 (cyclin D1): biochemical pActivity 9.0
- CDK12 (cyclin dependent kinase 12): inhibitor; biochemical pActivity 5.64
- PDXK (pyridoxal kinase): inhibitor; biochemical pActivity 6.3
- CDK17 (cyclin dependent kinase 17): inhibitor; biochemical pActivity 7.11
- CLK1 (CDC like kinase 1): inhibitor; biochemical pActivity 6.14
- MTHFD1 (methylenetetrahydrofolate dehydrogenase, cyclohydrolase and formyltetrahydrofolate synthetase 1): inhibitor; biochemical pActivity 5.89
- CAMK1G (calcium/calmodulin dependent protein kinase IG): inhibitor; biochemical pActivity 6.61
- CDK4 (cyclin dependent kinase 4): biochemical pActivity 9.0
- MAPK1 (mitogen-activated protein kinase 1): inhibitor; biochemical pActivity 5.8
- SLK (STE20 like kinase): inhibitor; biochemical pActivity 6.33
- AIFM1 (apoptosis inducing factor mitochondria associated 1): inhibitor; biochemical pActivity 6.03
- NQO2 (N-ribosyldihydronicotinamide:quinone dehydrogenase 2): inhibitor; biochemical pActivity 6.37
- CDK5 (cyclin dependent kinase 5): inhibitor; biochemical pActivity 6.86
- CDK16 (cyclin dependent kinase 16): inhibitor; biochemical pActivity 7.29
- FN3KRP (fructosamine 3 kinase related protein): inhibitor; biochemical pActivity 6.26
- CDK1 (cyclin dependent kinase 1): inhibitor; biochemical pActivity 6.43
- CDK2 (cyclin dependent kinase 2): inhibitor; biochemical pActivity 7.04
